Set: PMC3958134-tx400402j Si 004.xlsx-PS up-Unnamed 3
Species: Homo sapiens
Database: Enrichr library Rummagene signatures
Study: PMC3958134
Set type: gene sets mined from supplementary tables of open-access papers
Resource: https://rummagene.com/

Labelled up (21):
ALDH1A3, BTG3, CCL26, CDH6, DMD, DRC11, GABRA5, GAD1, GRIA4, IGFBP7, LDB2, LGR5, LRRTM1, PAX3, PLA2G2A, RPS24, SPAG6, TMEM132D, TNFSF9, TRABD2B, UTF1
